helicase activity
Nakaseomyces glabratus CBS 138, Gene Ontology annotations

Catalysis of the reaction: ATP + H2O = ADP + phosphate, to drive the unwinding of a DNA or RNA helix.

Identifier: GO:0004386
Synonyms: ATP-dependent helicase activity
Parent terms: is a nucleic acid conformation isomerase activity; is a catalytic activity, acting on a nucleic acid; is a ATP-dependent activity
Child terms with annotated genes: DNA helicase activity (12); RNA helicase activity (8); DNA/RNA helicase activity (4)
Aspect: molecular function
Evidence codes: IEA electronic annotation

Genes annotated directly: enables, IEA (9):
- CAGL0L09735g
- CAGL0I02222g
- CAGL0H00759g
- CAGL0L08844g
- CAGL0L00407g
- CAGL0L12034g
- CAGL0L11924g
- CAGL0M00990g
- CAGL0D04312g

Further genes annotated to more specific terms (13):
- CAGL0C02563g
- CAGL0I07623g
- CAGL0J01980g
- CAGL0J04928g
- CAGL0J06424g
- CAGL0K01551g
- CAGL0K02387g
- CAGL0K02431g
- CAGL0L03454g
- CAGL0L08250g
- CAGL0L11198g
- CAGL0M05423g
- YKU70 (ATP-dependent DNA helicase YKU70)
